chemical compound accumulation: decreased (manganese(2+))
Saccharomyces cerevisiae S288C, Saccharomyces Genome Database phenotype annotations

Parent terms: is a chemical compound accumulation: decreased

Genes whose perturbation gives this phenotype (6):
- GRX5 (monothiol glutaredoxin GRX5): null, classical genetics, 60% that of the wild-type strain PMID:16510442
- YFH1 (ferroxidase): null, classical genetics PMID:16510442
- HIP1 (histidine permease): unspecified, classical genetics, uptake rate is decreased and efflux rate is increased PMID:9790586
- PHO84 (phosphate transporter PHO84): null, classical genetics, YPD supplemented with MnCl2 (5 - 100 uM) PMID:12923174
- SMF1 (divalent metal ion transporter SMF1): null, classical genetics PMID:8643535; null, classical genetics PMID:12923174; null, homozygous diploid, low-metal minimal medium PMID:30678234
- SMF2 (divalent metal ion transporter SMF2): null, classical genetics PMID:12923174
